Regulation of Systemic Arterial Blood Pressure (GO:0003073)
Homo sapiens, Enrichr library GO Biological Process 2026

Set type: genes annotated to a Gene Ontology biological process
Resource: http://www.geneontology.org/

Genes (23):
ACE, ADM, ADM2, ADM5, AVP, BMPR2, CALCA, DDAH1, DRD2, ENG, GPR37L1, GSK3A, KLK1, KLK2, KLK3, NPPA, NPPB, PLCB3, PRCP, SLC2A5, SPX, TAC1, TAC4
